Phenotype: Abnormal parietal bone morphology
Species: Homo sapiens
Database: Human Phenotype Ontology gene annotations
Description: Any abnormality of the parietal bone of the skull.
Identifier: HP:0002696
Synonyms: Abnormality of the parietal bone; Abnormality of the parietal bone of skull
Parent terms: is a Abnormal calvaria morphology
Child terms with annotated genes: Parietal bossing (9); Parietal foramina (14)

Genes with this phenotype in their diseases (9):
- FIG4 (FIG4 phosphoinositide 5-phosphatase): Yunis-Varon syndrome (ORPHA:3472, frequent)
- PGAP2 (post-GPI attachment to proteins 2): Hyperphosphatasia-intellectual disability syndrome (ORPHA:247262, occasional)
- PGAP3 (post-GPI attachment to proteins phospholipase 3): Hyperphosphatasia-intellectual disability syndrome (ORPHA:247262, occasional)
- PIGL (phosphatidylinositol glycan anchor biosynthesis class L): Hyperphosphatasia-intellectual disability syndrome (ORPHA:247262, occasional)
- PIGO (phosphatidylinositol glycan anchor biosynthesis class O): Hyperphosphatasia-intellectual disability syndrome (ORPHA:247262, occasional)
- PIGV (phosphatidylinositol glycan anchor biosynthesis class V): Hyperphosphatasia-intellectual disability syndrome (ORPHA:247262, occasional)
- PIGW (phosphatidylinositol glycan anchor biosynthesis class W): Hyperphosphatasia-intellectual disability syndrome (ORPHA:247262, occasional)
- PIGY (phosphatidylinositol glycan anchor biosynthesis class Y): Hyperphosphatasia-intellectual disability syndrome (ORPHA:247262, occasional)
- VAC14 (VAC14 component of PIKFYVE complex): Yunis-Varon syndrome (ORPHA:3472, frequent)

Further genes annotated to more specific terms (21):
PPM1D, MSX2, RNU12, KRAS, CREBBP, PTPN11, ZSWIM6, ZIC1, MPDU1, EXT2, RUNX2, TWIST1, EP300, RPS19, POLR3A, MDGA2, ALX4, FGFR2, FGFR3, PHF21A, PTCH1
